PTBP1 (polypyrimidine tract binding protein 1) (part 2 of 5)
Homo sapiens, GTRD 20.06

Method: at least one ChIP-seq meta-cluster of the factor in the promoter, -1000 to +100 bp from the transcription start site

Bound genes, continued:
ENSG00000196951, L3MBTL3, PPIH, LINC01779, LAMTOR1, MCOLN1, AGBL5, CBX3, TCAM1P, ENSG00000263125, EVL, ASB8, TMEM150A, NTRK2, SLC50A1, SACK1G, PNN, ATP1B3, FAM222A, DUX4L17, ADM2, LHX1, LOC124904631, AL121944.1, ACVR2B,
MKNK1, ARHGAP25, SLC66A3, AMBRA1, MASP2, MARCHF3, AP000350.5, DLEC1, MED14, SAMD15, MPI, EFHB, FAM221B, KCTD11, CDK6-AS1, EGLN2, RPL34, FAHD1, TXNDC5, UBE2Q1, CCNDBP1, ENSG00000272250, B2M, MSL2, SCCPDH,
LHX4, FAM174C, FRMD6, RNF170, SLC2A10, NUTM1, TVP23A, SLC18B1, AC245052.1, EPB41L1, CCNT1, GPR160, DIPK2A, CAMTA2, AL354813.1, CNDP2, RB1CC1, CHST6, TMEM11, BTBD1, PGAP3, SLC39A8, NEK5, AC008687.2, ZNRD2,
URM1, AC104123.1, PKMYT1, C14orf119, MAX, CAAP1, PTK7, KAT5, FAM181A-AS1, EPHB1, OPTN, ENSG00000281126, CCDC3, ENSG00000238221, CIMIP5, RNA5SP85, ERCC5, AL157414.2, SEPSECS, LZTS1, PARD6A, GOPC, GTF2H4, CLP1, RPN1,
SLC43A1, AL365436.2, SUSD3, ALDH1L1-AS2, TMEM200B, ENSG00000266905, CAB39P1, INTS12, POLD1, TRMT61A, JAK2, ZNF354B, TMUB2, ENSG00000253172, ENSG00000256164, PTPRS, DMTF1-AS1, FLYWCH2, SLC11A1, DDC, EMID1, CCDC90B, RN7SL477P, LOC124900372, SLC9A1,
DNAAF19, AKAP12, FKBP2, CCDC69, GPR68, KDSR, SAV1, TECPR1, RBPJ, TSLIG3B, LOC124900316, ZNF181, IDH2, MIDEAS-AS1, LINC01637, GON4L, LOC105372165, NRG1, TIMCC, ANKRD44, PCNX2, RING1, EXOC8, APMAP, GLI2,
RCSD1, NAXD-AS1, PSMB3, AF111167.1, ATAT1, RGS5, MRTFA, ANTKMT, ZNF346, AC010271.2, RAET1E-AS1, KLLN, DDHD2, PLA2G4C, TNFRSF1A, JMY, MEPCE, ORMDL3, SPCS1, IRF3, LINC00574, NR2E1, ENSG00000251298, SMAD3-AS1, ZNRF1,
ENSG00000234647, MAP3K6, KIF18B, WHR1, PSTPIP1, RNU1-108P, LINC00921, UBXN11, DGKI, UBTD2, SCARNA2, NUP88, ZNF142, ARB2A, HFM1, MAPK9-DT, AOC4P, BCAS4, KEAP1, STAM-DT, ROBO3, TADA2A, TFG, NXPH1, TGFBRAP1,
TTC23, ADAM10, CASP7, GBA1, ZCCHC24, TIPARP, ENSG00000233058, USP34, MIR3124, OCLN, MIR8083, MAP3K9, TIMM29, ENSG00000272645, RFK, GOLM2, CBLB, CDC26, AC135050.5, ID3, ENSG00000233677, ENSG00000265257, MT1E, TULP3, DLGAP5,
COQ7-DT, CD320, LINC02739, CCDC97, PPP1R18, ACE, GP1BB, NPR1, ENSG00000279166, SPDYC, PACSIN3, KCTD14, FBXO41, UROS, DDX52, SHISA5, UFD1, RGMB, ENSG00000272205, KDM4C, MED12L, HDAC10, MRPL39, ZSCAN22, RNU6-9,
ACTR10, PCDH1, SMYD2, GPR179, AC137590.2, MCM5, ZNF572, STAMBP, ENSG00000204060, DGCR2, POU6F2-AS1, TMEM145, DNAJC7, IL17RB, CD27-AS1, WDR5B-DT, GATAD2A, B4GALT6, TUBB3, ENSG00000258777, AC092143.2, VSTM4, DERL1, AC026202.2, TUBGCP5,
LAPTM4A, LINC01144, PTDSS2, CAP1P2, ZNF331, SCIRT, WRNIP1, AL356309.1, DHFR2, PANK4, TMEM79, C3orf70, TP53RK, MON2, ENSG00000212978, ZNF785, AP001107.2, GMEB2, TBX10, ENSG00000278928, LRIG2, C4orf33, TOP3B, MIR551A, SIAE,
AL133551.1, TAF9, STON2, SPINT2, CEP57, AC006547.2, IQGAP1, MSANTD2, AC127024.4, ENSG00000257341, SEPTIN7P13, AMFR, SCN8A, ASNS, CLPTM1, STAT5A, ZBTB10, ISG15, SNX6, SMAD3, STARD3, DCAF6, ENSG00000275437, ING5, LARGE2,
LCNL1, RNU6-384P, QSER1, RABEPK, NEO1, PDZD8, PNPLA2, RPL5P24, MRNIP, RRAGB, ENSG00000234350, TTC41P, TANC1, CABIN1, UNC93B1, AL358790.1, ZNF213, E2F6, ARL8A, COPS8, ENSG00000278983, BLTP1, MTND5P11, PTCD1, NICN1,
GCSH, OLFM2, ENO3, CDR2, ZNF341, CLPB, SLC12A9, ABCC8, STRIP2, KANTR, CPSF4, C8G, ADAMTS4, AC110285.5, MIR7845, AC022167.2, SP140L, AP1M2, MSL1, ENSG00000263963, STXBP6, TMEM269, ITM2C, ZACN, SORBS3,
YPEL4, ENSG00000203706, ZMYND19, SPG21, NUP50-DT, ZNF324B, ATP5PF, SNORD95, FENDRR, FOXM1, GPR155, SLC36A1, ZNF491, SLC30A3, DPF1, ZER1, CHIC1, ZFP1, ENSG00000224616, RRAS, SLCO4A1, TAF12, ZNF649, MEF2D, PGAP1,
USP19, C2CD4A, PPP2R5A, ATP5F1B, HSPBAP1, SAMD4A, LMBRD2, ERGIC3, CMPK2, SLC39A6, CHAC2, DPH3, ATXN2-AS, TIMM17B, SIK2, SYT4, CCDC77, ESRRA, ISX, ENSG00000225401, MTUS1, SSBP2, ARL13B, BIRC6, C1RL-AS1,
SGO1, TBCC, CDKN1B, ZNF875, SPIDR, TAPBPL, TEN1-CDK3, ENSG00000235021, ZNF706, TMEM182, C2orf15, TRIM59, CHST11, AGAP3, LINC02609, ZNF747-DT, CTNS, LOC105371762, ABHD8, ZC3H12A, DNAJB2, ENSG00000268750, RGS14, LINC01305, RBM14-RBM4,
DISP2, UBE3B, CPNE1, NEDD9, ZNF274, AC005330.1, MLEC, AC005280.1, NDUFS5, OLA1, RNU1-67P, R3HDM2, DCAF1, DOCK7, RAD52, SAXO2, PRICKLE3, C1RL, ENSG00000251204, NAB2, ALKBH5, LRRC41, STAR, AP4M1, RUVBL1,
DHX40, TRPV2, SLC22A4, TAF9B, C21orf91, TMSB4Y, EHD2, VKORC1, MIR4258, RLBP1, LIMS2, TET3, ENSG00000229421, ZNF582, BAK1, SIRAL1, AC127496.5, LIG3, ARHGEF2, C17orf67, PDCD6, UHRF2, KRT18P25, ENSG00000271361, ZNF619,
ENSG00000237786, ZBTB21, LRP1-AS, COQ8A, HP, LRATD2, PRNP, TP53TG1, TNNC2, CTDSP2, PKNOX2-DT, LSM14A, F2RL1, EXD3, RTL10, RPL7A, LIG1, ENSG00000255254, RNF14, ENSG00000261886, LOC124902108, UBOX5, AL020996.1, PSENEN, CYP24A1,
PIF1, LINC01484, ZBTB38, MTCL2, ENSG00000226419, RAMP1, ENSG00000250159, TPRA1, CFAP57, ENSG00000273004, SGTA, USP4, SRSF10, RPRM, IGF2-AS, TMA16, ANKRD2, RPL14, NUDCD2, DNTTIP2, BHLHE40-AS1, FAT1, MAPK14, SNORD55, GNA15-DT,
MRPL16, OSGIN1, SNN, LTV1, ENSG00000234261, UBALD1, BRDT, LCA5, ENSG00000267737, PI16, NDST1, EBF4, MPO, SNAI2, ZGPAT, ENSG00000246851, ENSG00000183239, PPP6R3, ENSG00000227078, SNAPC4, BCL2L2, OIP5, LNCTAM34A, DDX5, CHRDL2,
PMF1-BGLAP, ZNF251, PRDM10, CLPTM1L, PDE2A, NRN1, GPR137C, IDUA, OSBPL6, CASTOR3P, FCSK, MITD1, RAPGEFL1, AC009309.1, ALDOC, GREB1L-DT, LRRC49, CAPN2, E2F2, PIAS2, CD164, MCMDC2, WDR31, ENSG00000230530, USP9X,
ENSG00000258957, MRPS12, FUT1, MCIDAS, GFM1, TEDC2, SH3BP4, DPYSL3, CREB3L4, MRPS27, NOLC1, SAAL1, RAVER1, MINDY2, PSMA1, DNM1L, CCDC13-AS1, PRMT2IP, RAD21L1, ENSG00000276087, COMMD7, TBC1D25, LINC01348, AC093512.1, CLDN23,
SMIM29, AC011474.3, PPEF1, HNRNPA1, EWSR1, WDR3, ANKRD20A5P, ST3GAL4, ENSG00000214646, MIR149, ECI1, HDAC7, LINC02987, STIM2, CCNY, GAPVD1, GLTP, ACSS1, ENSG00000226853, MAGI2, ENSG00000271490, MED18, MICAL1, NR3C1, CCN3,
P2RX6, BUD13-DT, DBNDD1, UTP20, CACNG2, INPP5B, DPPA2, AGO1, ATPSCKMT, MED31, PRKCQ, RNF166, HES6, ENSG00000280987, ATP6V1C1, TRIB2, DPH5-DT, HMX3, CUL3, DLK2, PROSER2-AS1, MIR3176, PRSS27, ENSG00000260000, HYKK,
GRID1, CCDC43, AC005614.1, TNFAIP2, HHEX, AL451085.1, ICMT, ENSG00000257599, PHKG1, NMU, SOX2-OT, TMPOP2, GRK3-AS1, ZNF350, SEC62, ARAP2, ENSG00000261242, NAIF1, SYPL1, HNRNPF, ANXA4, ZFP69B, SNHG31, H2BC6, AC022535.1,
MDP1, CEACAM21, COL6A1, ENSG00000236816, ZYG11B, ZBTB7B, IRF2BP1, AC006449.2, ENSG00000280247, PCBP1, SPCS3, GTF2H1, PAPOLG, ABHD16A, ENSG00000279372, CMTM5, TEX48, BRAT1, AL118522.1, ENSG00000229988, TRNP1, ZNF160, HES4, IQCE, LILRB3,
PSORS1C1, HELB, CD8A, PSMB1, FMNL2, TEKTIP1, PAQR5-DT, SYDE2, LOC124904072, MIR584, PPRC1, FBL, ELP3, GOLGA3, UBA6-DT, PHLDA3, RN7SL153P, MSI2, MT-TY, AL138966.2, ERCC6L2-AS1, UIMC1, ENSG00000251775, PPP6C, EXOC6,
EIF2AK4, FBXO7, MIR4727, LINC02236, PTBP3, MRAS, VDR, DVL3, RAB27B, GPAT3, NOSIP, STX16-NPEPL1, MIRLET7E, FUS, H2BC4, PKM, SNORD12B, NCS1, PTDSS1, DNMBP, PCYOX1, SULT6B1, CEP350, CCDC91, NAGPA,
NIPSNAP1, TMEM68, ENSG00000260874, LINC02908, GRPEL2, OPRL1, AL133346.1, ENSG00000224467, GATB, ETNK1-DT, TSPEAR-AS1, MIR4783, ACY1, RSBN1, ZNF343, MACF1, ENSG00000283263, YIPF6, HAGHL, PAOX, MINDY2-DT, TIMP1, AIFM3, KCTD7, VEPH1,
AC008608.2, PPM1B, UBA2, SAXO4, CD109, CHID1, CLU, GMFB, PFDN2, TOP6BL, NUDT4, AC025165.5, ZNF33B, DNAAF11, IL7, ENSG00000197536, TOGARAM1, ENSG00000228015, ZC3HAV1, METTL21A, ENSG00000156273, TFDP1, BBS4, AP3S2, ENSG00000271414,
RAC2, AC026471.1, SS18L2, GCHFR, KCTD9, MED16, DTX4, POLR1A, GPSM1, PGAP2, ENSG00000255517, LEF1-AS1, ACAD9, ARMC5, IPO9, ANGEL2, SAP30-DT, FITM2, C19orf38, NEMP2-DT, L3MBTL4, RMC1, NIPAL1, PALM3, HEMK1,
SS18, EMG1, ENSG00000200084, METRN, ENSG00000270673, NFRKB, POLD4, DNAJC1, SOX6, AL139246.4, MYO1C, SMAD2, ANKS1B, LINC01275, FAM220A, CSTF2T, AFDN, AXIN2, ENSG00000231471, AC100791.1, ACSF2, ZBED8, ENSG00000281273, ZDHHC8, RUFY4,
SETX, CCNJL, PNKP, ENSG00000279886, ZNF367, LRP2, KMT5A, LRRC37A5P, SOCS6, ENTPD2, ANTXR2, TBPL1, CDC14A, DNAJC25, PRAP1, NNMT, PCCB, AP1G1, DHRS3, LOC124903670, ENSG00000280351, ATP6V1H, HOXC10, ECHDC2, SLC25A4,
SEC22C, NOL6, MIR1273C, TEFM, RRP8, RNPS1, TTLL5, DAPK2, EIF2AK3-DT, ENSG00000234961, SMIM47, GALM, CROT, WWC2-AS2, NPPC, AL596087.3, AC116021.1, KCTD3, CCDC42, MUC4, ABL2, C12orf76, RNF214, HK1, MAP2K1,
ENSG00000254333, UBXN2A, PRKD3-DT, EPS8L1, LINC01391, YAE1, PNMA8A, SFT2D3, CHSY1, HMGA2, AC005546.1, AL021878.2, ZNF782, SPHK1, ANPEP, LINC00937, POLE4, H2AC13, QRSL1, ZNF621, PRKD3, METTL2B, SMC3, UNC13B, GSTT4,
DMC1, CCL27, ZNF660, RND3, CRBN, NKAPD1, CTRB2, PAX6, HK2-DT, LETM1, AC024361.3, THOC3, SEPHS1P6, GPS1, MBOAT1, LINC01572, LRRC1, LOC100996660, ERI2, IMPACT, TREML1, RIMOC1, TM2D3, AC034198.2, COX6C,
EIF5, CRIPT, CARMIL2, NAP1L4, CUTA, S100Z, ZNF570, SOX12, PIGN, LINC01956, CCL24, PISD, AL132857.1, MEIG1, STOML2, ENSG00000269859, CDYL, ENSG00000280262, ZNF770, AC018558.2, ENSG00000226239, EPB41L5, MTO1, ARHGEF18, PARGP1,
GPT, MIMT1, NR4A2, COL2A1, IL17RD, ENSG00000205622, TBXA2R, ENSG00000235525, IFT46, LAMTOR5-AS1, GGCX, DNPEP, MAPK1, BHLHA15, MIS12, MYH11, TASOR, ZNF514, AL513320.1, DYRK1A, MXRA7, AC006483.2, RPL39, AL096828.3, AIFM2,
ALDH3B2, UNC13D, CEP120, MIR1205, SDAD1P1, FAM120A, LOC105371240, N4BP2, RAD1, PDP2, CDC37L1, SUSD6, ATP8A1, LINC02722, PCDHGA11, ENSG00000270761, CDHR5, BATF3, ZMPSTE24, PEX11B, SELENOO, TSPAN14, PHTF1, STAM2, RADIL,
ARHGAP29, RUVBL2, AL596094.1, ENSG00000249673, CDK2AP1, ENSG00000255234, WDSUB1, EMX1, PRAME, RN7SKP192, BMS1P4, PICALM, NFKBIZ, CASR, ENSG00000279925, ENSG00000254692, DOCK5, ALDH18A1, CXCL12, ARL2, ZNF593, DEMA1, LOC100289230, HNRNPL, ST20,
PKD1P6, ENSG00000274798, LINC01451, BOLA3, LCLAT1, SAT1-DT, ENSG00000272273, AC007834.1, BEND6, GASK1B-AS1, SNORA9, ZFAND3, ZNF696, ZCCHC14, HSDL2, TMEM267, ENSG00000254860, BOLL, MRPL15, AKIP1, LOC388282, ENSG00000256514, TMX3, PUS7, CEBPE,
GEMIN6, NYAP1, IQCK, AC022201.2, RAB15, GDF9, ENSG00000275944, SSTR1, FKBP5, QTMAN, UBN1, FZD1, SLC41A2, SRP72P2, LOC102723834, AC008735.1, PRR15, N4BP2L2, ENSG00000273171, DEPDC7, EMC8, CTU1, MAPK9, KIAA1755, ZNF286A,
SPEF1, AC132872.1, TALDO1, ABCG8, LINC01778, ENSG00000267858, PRKAB2, MIPOL1, ENSG00000246889, ZDHHC3, POLR1F, S100A13, GPATCH3, IFT70A, DUT, SMG1P3, DICER1, MRPS16, USP3, RRAGA, SNX21, EMC10, ANKRD13C, ZNF596, LSM5,
UFSP2, MIR132, LITAF, AC022154.1, ITGA9-AS1, METTL15, KCNC3, TBC1D16, CDK6, C1QTNF1, S100A10, FAM204A, HOMER2, LARP4, TRPC1, DEAF1, MLPH, AL356652.1, AP003068.3, SCAANT1, STARD3NL, PIWIL1, ZNF850-DT, UBE2O, LOC441179,
COG1, RAB11FIP1, NDUFA2, AC006369.2, TUT4, NAGLU, MAP2K4P1, TMEM45A, SBNO1, ENSG00000280414, EPC1, ENSG00000004866, CREBBP, RHOT1, ENSG00000272647, SREBF1, F2, ICAM5, ZFAT, GMCL1, ZNF250, SYTL1, RPS6KA1, MAFF, ENSG00000124593,
OSBPL9, STXBP5L, DGKZ, MED17, TMEM39A, PLD3, SHC2, MCM8, MAP7D1, LOC100506235, PHF10, ALYREF, PSMG3-AS1, SPA17, MKNK2, ANG, FGFR3, WDR11, SAE1, HOXA11-AS, DET1, HAMP, RNVU1-4, MED28-DT, PEDS1,
UBE4B, ENSG00000237643, FRG1CP, ZNF808, SLC38A5, TCAF1, TUBB8, PUF60, PARAIL, SULT1A2, ANAPC10, PIGB, ENSG00000279744, GORAB-AS1, LRRC61, SMAD4, DNAJC25-GNG10, ITPA, KDM4D, ROMO1, ZNF213-AS1, CEBPZ, MT1F, ARHGAP23, NAPEPLD,
CDC37L1-DT, COG4, TGIF2, ENSG00000254348, AC025048.1, SOAT2, SEPTIN4, RAB1A, AC023509.3, ADAM11, ENSG00000223475, RNF157-AS1, CHST14, ENSG00000267322, SACK1D, CACNA1G-AS1, ENSG00000258704, GALE, RNU6-777P, MATR3, ZBED8L, AC007663.3, AC023347.1, AC008897.2, SLC25A42,
AC068389.2, ITGA6, RASA2, ENSG00000277599, HSPA2-AS1, ALG2, IRX3, DBF4, GATA6-AS1, CORO7-PAM16, SRSF8, AFF4-DT, DRC8, ZNF417, GPLD1, CD53, LINC01940, GAD1, AC245014.3, SPOPL, MIR22HG, CSF3, DCTN6-DT, ENSG00000228293, FBXO15,
TBL1XR1, MCFD2-AS1, ENSG00000215838, ENSG00000283023, MTBP, EXOSC6, FKBP1A, IGDCC4, ENSG00000277764, SHFL, AC135178.4, LOC105372435, CWC27, CTBP1, ZNF775-AS1, ABCC5, KRT15, ENSG00000279609, IGLJ4, GZMM, REL-DT, GXYLT2, ZNF77, TBCB, AL592494.2,
INHA, RPL21P97, RAB37, MBTD1, DLGAP1-AS6, RAB11A, ADAT2, MSRB1, ZNF3, NBEAL2, GPR176, MAPK8IP1, C1GALT1C1L, XYLT2, SEC24B, AC114271.1, ENSG00000253338, SLC2A1, SART1, ENSG00000224144, ECEL1P2, TRIP13, DCUN1D3, LDAH, LOC105372430,
ADCK1, RPL23AP8, MCPH1, GIPC2, NDUFA10, ZNF100, GALNT7, TP53INP1, PIGW, CCDC88C-DT, CACFD1, RBM6, VSIG10, ENSG00000283528, SELENOF, ITGB1, ZNF763, NFKB1, HCFC1, SNORD83B, HDAC6, AL627171.1, YPEL3, ZNF772, PTGDR2,
ENSG00000216331, CDC42SE2, ISYNA1, ZBTB2, PLOD3, PPP1CC, ENSG00000227036, SCLT1, AC002310.2, ZCRB1, FBXL5, PLA2G4B, FGF9, SLC25A29, CHCHD1, PFKL, PKP2, C2CD5, LPXN, EDN1, MPND, C1orf74, PLA2G15, VPS26C, PIANP,
ATP2B1-AS1, PRDM8, RAB32, ENSG00000255054, SEC63, BCL2L12, MRPL24, UBR1, CCDC124, H3C8, TMEM59, DISP3, AIFM1, ENSG00000271938, MYDGF, VPS28, ADSS1, AC009133.2, KDM2B, FSD1, UBP1, CNEP1R1, H2AC17, CHD3, ICAM2,
TMEM126A, RNASEH2C, IGFLR1, P4HA2, MYL4, ITGB1-DT, DBN1, MOSMO, WTIP, RNF115, ZNF516-AS1, HAUS5-DT, STMN1, NCOA7, AP001160.2, AC008686.1, GSTO1, PRPF31, SLC35E3, SLC1A6, GTF2E2, NGFR, CYLD, DDX50, AEN,
MECOM, TBC1D10A, AL513211.1, LOC107985532, AARS1, SLC38A6, HOXA4, RPL11, ENSG00000225194, ETV4, TRAPPC5, PKLR, SNORD59A, RARA-AS1, POLK, PCAT7, AL592295.4, ABHD14A-ACY1, HIST1H3C, CDYL-AS1, AC242426.3, PPM1L, KBTBD3, ENSG00000259353, SETD3,
NDUFC2-KCTD14, RAD9A, ENSG00000244036, SDHAF1, NTAN1, ASCC1, MRPS6, BICD2, SLC27A4, RPS10, BICDL1, CD151, PAFAH2, HEATR4, TMEM70, ENSG00000250656, RN7SL263P, CKB, STEAP1, RPL21, ABTB1, UXT-AS1, NDUFA1, ENSG00000277967, ENSG00000164053,
CTBS, ARHGEF16, TRIP4, SNRNP40, ENSG00000237753, DYNC2LI1, ZNF708, ENSG00000261067, FCF1, ENSG00000236017, MPDU1, NAGS, ENSG00000238045, NEDD1, ANAPC5, NUPR1, ENSG00000280331, SETMAR, CCL13, ZSWIM8, PECAM1, LTB4R2, JDP2, CFAP410, ENSG00000269737,
EPS15-AS1, FOXP4, EML2-AS1, RPL35P5, LTBP2, F7, ENSG00000238290, ACAD11, LHX6, RPS6KA5, ANXA11, PPP3R1, NAPG, MIR4734, ZNF419, AL161785.3, FMR1-AS1, IFITM3, ORC1, AC008115.1, YJU2, MON1B, B3GAT3, IP6K2, AC068205.2,
ST6GALNAC2, PROCR, CHPT1, TRAFD1, PLCD3, COPB2-DT, ENSG00000229539, RBBP4, PANK2, ENSG00000232296, AC027688.2, ENSG00000259557, ABALON, B3GALT4, ENSG00000272455, S100P, ZNF767P, JTB, VWA7, TCF7L1, HTR3D, CERS5, AP001025.1, OAZ1, VPS13B-DT,
AC114488.3, SKIC2, GDF5, REEP3, IFT122, XRCC6, PPL, HERPUD1, ENSG00000275381, TRIM26, POLR1C, SLX4IP, PHLDA2, LOXL4, ZDHHC14, WSCD1, HILPDA, RPL39L, TSPAN13, ENSG00000235088, CARD8, PODXL, PLEKHG3, ENSG00000227175, ENSG00000230185,
ENSG00000268173, LLGL2, ENSG00000258802, TXNDC16, RMP24P1, CRACR2B, HMGB1, AC008438.2, LMNB1-DT, ABHD17B, SNORD32A, RNU6-8, GSTA4, UROD, PRPF38A, ZNF207, ENSG00000256237, PRKD1, TMEM177, ECHDC1, AC018866.1, LTBR, RAB2B, PRR5-ARHGAP8, BAG5,
NABP2, NMT2, HSPA13, GJB6, SBF2, HRCT1, SAR1A, COLEC11, MICB, HDDC2, RADX, NR1D2, HMSD, ENSG00000279114, RDH10-AS1, ZNF57, BLVRA, CHD6, ACP2, MERTK, ENSG00000257767, INTS6L-AS1, ENSG00000273331, SLC37A4, BEND3,
S1PR1, PNMT, SNORA17B, SPN, PPP2R1A, ZNF460-AS1, LHPP, ENSG00000258924, COPS4, DTD2, TBC1D31, AC005901.1, AC242426.2, LCDR, TAB3, LMNTD2-AS1, PRC1, TP53TG5, DOHH, ENSG00000233483, COLQ, MYH10, FKBP7, LUC7L2, DGKA,
PATL1, CNP, FXYD2, VPS37C, GPR17, PNLDC1, NRN1L, SHROOM1, FAM228A, TRIM33, H3P1, KRT8, ZBED5, PSMD13, ZNF407-AS1, NEK2, H3-3A, VSIG10L, LPCAT3, ZFP37, ZC3H11A, RN7SL473P, ATP6V1B1-AS1, GPBP1, ZNF664,
TDP2, AHCYL2, MND1, IL32, RARA, MCMBP, MYO1B, ATG9A, ENSG00000198106, DENND1A, HNRNPLL, MANF, SRD5A3, ATPAF2, CCDC85C, DENND6A, MAP3K2, ARHGDIA, RNFT1, CFAP43, A2M-AS1, MEX3C, CFLAR-AS1, ZNF428, SRCAP,
CENPT, SH2D5, PFKFB3, BBC3, LIN52, AC006449.6, DTX3L, TSPO, DNAI4, TIPE1, ENSG00000273654, RAB26, GFPT1, DGKE, PANX1, PTRHD1, ENSG00000283182, RNU5A-1, ENSG00000271099, GHRHR, MRPS18C, CCDC86, ZNF232, HS6ST3, ENSG00000203546,
ADAM33, ENSG00000269026, APLF, HAND1, CUL4A, KIAA0586, SUMO4, SULT1A1, VMAC, ENSG00000267261, SLC30A1, LRFN5, COL7A1, PAPSS2, CUTC, CCDC18, CTPS1, H2AC6, KIF20B, NR4A1, ENSG00000254454, CNTN2, POLR2E, SLC51A, SCAND3,
MIR6737, ENSG00000280444, SPOUT1, MANBAL, NSMCE4A, ATG13, C17orf100, ENSG00000271200, SCRN2, HOOK3, ENSG00000257135, LINC00471, FRG1HP, NECAP2, LINC02018, CENPS-CORT, GPR199P, ZNF582-DT, FDX1, AKIRIN2, KIF2A, EIF5B, SH2D3A, TOP1, ENSG00000245281,
H1-9P, FHL2, RDH5, IFT57, CHAD, ZDHHC11, TRERF1, METTL16, DNAJC10, NKX3-2, BSG, SENP1, PTPDC1, STAT1, ENSG00000258870, EAPP, OXNAD1, AC078852.2, POLR3C, ENSG00000142539, IRF7, AL353708.1, AC006974.2, SNORD33, USP10,
GUF1, CCDC120, SLC27A3, ENSG00000237004, RFC3, EXT1, KCNH4, PLK3, C3orf38, PTGES3L, NCBP2, TIMM22, TNFSF9, LINC01012, ETV1, HIGD1A, RALBP1, ENSG00000264575, TMEM30A-DT, RAF1, LARP1, MIR6819, ZNF687-AS1, LINC02983, LOC101929270,
NEK7, ENSG00000258655, CYTH2, ZBTB45, IGBP1C, LYPLA2, METTL8, TRIM35, FARP2, AL138995.1, RPSAP31, HEMK2, SUPT20H, GINS3, SHB, TWSG1, ZC3H12C, AC015813.1, ASF1B, INPP5F, DPH6, JRKL, PLOD2, SLC25A37, KIAA1671,
ENSG00000236940, ENSG00000275294, CDR2-DT, LKAAEAR1, GEMIN4, H2BC1, WDR35-DT, ENSG00000185168, TMEM65, GYG1, IER5, WDR87, ENSG00000229299, AF213884.3, IFT140, RETSAT, MIR3913-1, ENSG00000237854, LYSMD4, ENSG00000261437, ENSG00000264070, SBF1, ENSG00000250264, ENSG00000233825, EIF4EBP3,
ENSG00000177337, TRMT61B, IER2, B4GALNT1, YIPF1, ENSG00000251450, POLR1HASP, ZNF721, ENSG00000257839, ZNF384, KHDRBS1, ATP8B2, OTUB2, ENSG00000268889, PIBF1, IDS, VPS52, DDN, OAZ3, PIGU, IFIH1, ASCC3, SNAP29, HCRTR1, RALGAPB,
INHBA, FAM86C1P, CAMKK1, NLN, ERAL1, FAM47E, VMA22, TCF25, ENSG00000236617, MIR3178, ENSG00000265888, AL354892.1, C2, ENSG00000236008, IL17C, PDSS1, ENSG00000270316, PCNT, ARID1A, ENSG00000240429, FBLIM1, WAPL-DT, RN7SL105P, KDM7A, FSIP1,
MIR6728, SNORA31, ENSG00000148362, ACOT9, SEPTIN9, PRDM9, ENSG00000167459, ZNF2, ENSG00000168852, ZNF644, ENSG00000233990, ECD, DOK7, LINC02361, ENSG00000233643, SCN1B, FMNL1, ENSG00000202360, ATXN2, OCIAD1, SNRPA1, UMAD1, AC009118.2, GYS1, CHST12,
HPF1, GLI1, RTCA, LEF1, LOC110467522, ENSG00000267416, RGS17, NXF1, ENSG00000233313, WWTR1, Z92544.2, TRAM2, EMP3, ASGR1, ENSG00000226912, DDX17, C16orf86, COPB1, APC2, RPL18A, FMC1-LUC7L2, RIN3, RAB36, SQSTM1, PDPR2P,
BRME1, MRPS14, METTL4, SAP30, ATP13A1, AKAP8, TMC5, RBM43, PREP, PRR12, FRYL, PPP1R35-AS1, GAS2L3, TOM1L2, EMG1-1, GPHN, ABCA15P, MAP2K7, NDEL1, CAPN10, NEMF, FASTKD1, AC015795.1, ENSG00000229931, TNKS2-DT,
TSPAN4, CELF3, KCNK15, AL392046.1, CSE1L-DT, CNBD2, AKAP19, BRICD5, MOGAT2, CFAP46, LMLN, FIGN, EPDR1, PPIL6, KIF15, MIR3167, OTX1, RPS6KA4, CTF2P, CDIPTOSP, CLDN19, MLX, GNAS, AL356441.1, ST6GALNAC6,
ENSG00000225511, AC139149.1, ENSG00000224418, AC025262.1, PFDN6, DAG1, PEX10, DKKL1, NOM1, CD2AP, TOM1, ZNF446, ENSG00000240006, ENSG00000260572, AC073896.4, POLR3F, ENSG00000245958, SLC13A5, FBXL15, AC105219.2, TNPO2, MIIP, CLIP2, METTL9, DHDH,
ITPR1, SKOR1-AS1, SLC35G1, ENSG00000259784, ENSG00000269547, SPACA6, ZFAND2AP2, MYL5, NAGPA-AS1, XAB2, ZNF441, FNIP1, SUSD2, GABBR1, TOB1-AS1, MPLKIP, ING2-DT, RPL32P3, NR5A1, TGOLN2, TTC39A-AS1, ENSG00000231770, DCTN2, GADD45B, ARRDC2,
ZSCAN9, WIZ, PLD6, ENSG00000225413, VIRMA, VPS29, ENSG00000265897, SNRPB2, SDHAP2, WAC, ENSG00000244300, MROH8, RNF8, AARSD1, MASCRNA, THBS4, ENSG00000279048, FAT3, AC132872.2, EIF2B5, ENSG00000237259, DNPH1, TACO1, BIRC7, RPP21,
SVBP, TMX2, DQX1, AC011473.2, ING1, MIR4638, TWF2, SFXN5, SH3RF1, POLDIP3, PIM3, SPATA32, CALCA, PITX3, ARIH1, RPS3, LOC100419928, TNNC1, SRM, WDTC1, ADAMTSL5, PBX2, PRDM6-AS1, PKIB, OPN1SW,
SH2D7, WDFY2, MIR3181, COX6B2, MRPS31, PAICS, ENSG00000280211, OARD1, COX4I2, SAXO3, REV3L, ATP6V1D, PLA2G6, ABHD14B, TLE6, ENSG00000163602, ENSG00000176222, ENSG00000272162, FUT8, ENSG00000188280, MTARC1, ENTPD8, ZDHHC18, RPL27A, SNRPG,
MRPS28, ARHGAP17, PRTG, CCDC82, RPL37, DUS1L, ELAC1, SPCS2, NUDT16, NKAIN3, DNAAF2, SAFB2, PPAN, ZNF311, AC007029.1, ZNF254, PPFIA3, TES, ENSG00000270558, LDLRAP1, LCN8, RHBG, WWTR1-AS1, PTK2B, SNX7,
SUDS3, ATP13A3, MOXD1, DNPEP-AS1, RCOR3, IQCN, AC142472.1, IRF1, HELZ2, PPP2R3B, CKAP5, AC026471.4, AK4, THAP6, TFPT, CES1, AP002770.1, TPR, SERPINE2, RTN3, NR2C2, AL050338.1, FOXD3-AS1, AC009720.1, HTRA2,
ENSG00000271918, SLC67A1-AS, ZNF252P-AS1, REXO1, AC026124.2, SNX12, SEC23B, DENND3, ENSG00000280571, ENSG00000250666, ATAD3A, ATXN7L3, MED19, USP3-AS1, PIGM, PCGF1, PTPN12, C6orf136, POLQ, AC008543.5, ANKRA2, KIRREL2, ENSG00000278865, ENSG00000226435, ENSG00000272523,
SDR39U1, ENSG00000269054, SMAD7, ADSS2, ELAPOR1, NECTIN4, CTBP1-DT, DSTNP2, AC092944.1, P2RY6, ZNF687, AC125807.2, FYB2, MARK1, AC009242.1, EFNA1, AC017104.1, ARFGAP1, LRRC25, TRMT5, DHX57, MYCL, RPL10, RETREG2, MTF2,
NDUFS7, PPP1R9B, ENSG00000279619, LINC01229, NPR3, AC114956.1, ENSG00000234816, KLC2, POLG, CRKL, UQCC3, MRPL3, ENSG00000178882, LARGE1, SRRM1, METTL18, PRKAB1-AS1, CFAP52, PCMTD2, ENSG00000279410, TRIM59-IFT80, ENSG00000226273, ENSG00000225969, MIER2, MAFG-AS1,
MIR1302-3, ENSG00000234688, FBXW5, ZNF610, AC011445.2, WNT5B, FOXA2, NR3C2, XRCC1, AL133343.1, NOB1, ST3GAL5, ZFP82, ENSG00000267059, LTF, ENSG00000259843, BDNF-AS, ENSG00000251151, SCAT1, RNF103, ZNF655, LOC124902280, SYNGR4, SPPL2A, ENSG00000230952,
ZBTB34, ENSG00000259275, LPCAT4, RNU7-127P, AC025165.4, SYT8, OR51B4, MIR570, LINC00327, TNRC6C, HAAO, LCAT, TGFBR2, LINC02280, PLEKHF2, HMOX2, FBXW7, SNED1, CASP2, GABPA, TP53I11, TLK2, MTFR1L, RBM4, GRM1,
RPF2, ENSG00000272086, RPL23, LRRC37A3, HINT1, POC5, PDE7A, TLK1, BICRA, FBXO11, ENSG00000280194, HSPA2, ENC1, MIR6715B, AC009065.1, NBPF1, SLC33A2, AL121901.1, HARS1, DYNLL1, ENSG00000246263, LYPD6, MIPEPP3, SPDEF, IQSEC1,
SNPH, LOC124904048, USPL1, CENPP, ZKSCAN7, ZNF444, FRG1BP, CARD14, ENSG00000248092, F12, ENSG00000271857, RAD9B, SMAGP, NQO1, COL27A1, MORF4L2, HP1BP3, ORAI1, TUBGCP3, TDRP, CNTROB, SYN3, BCORL1, ENSG00000270332, AL356310.1,
TSR1, CFAP70, LUCAT1, LINC01682, ENSG00000254762, SLC35E2B, ADCY4, ENSG00000267676, THRB, PRSS56, EGFL8, PRKD2, TMEM123, CNOT6, AHI1, EPS8, WEE2-AS1, BOLA1, CYBA, IKBIP, C1orf174, SNF8, PRH1, MCM6, PXMP4,
DCAF5, ADO, LINC02135, CDC25A, RNA5SP218, TDRKH, THAP1, E2F3, EXTL3, ENSG00000229167, NDUFB5, PPP1R10, PEX16, ULK3, ARRB2, PROB1, PVT1, ENSG00000264914, TMEM144, FAXDC2, AC093904.1, MTERF2, SLC48A1, PRR29, LINC01270,
AMDHD2, AC096920.1, ATF6, SMARCD1, RNF130, CLTC, EIF3B, SDF2, NOTO, SLC39A14, TTC38, OLFML2B, PPP1R42, APP, DUSP8, MIR210HG, MSANTD2-AS1, KBTBD4, CSRP1, DNAAF5, AMPD2, ENSG00000232218, SLC25A12, SCD, TTL,
AL445490.1, MIR4449, BRD2, LINC01844, OPA1, CLIC3, ELOVL3, MYBBP1A, GPRC5A, DMKN, DGAT2, USP18, POLB, USP31, ENSG00000233806, LHFPL4, SMAD6, FCHO2, ENSG00000261487, PHF23, H2BC26, GPN2, ANKRD54, LINC00886, Z99572.1,
LINC01089, MNAT1, ENSG00000230142, MCAT, BARHL1, ZZZ3, LFNG, TTC28, FGF11, GHRH, MRPS25, STUM, IL21R, SHPRH, SNHG16, NQO2-AS1, MIR4733, GGPS1, METTL5, ENSG00000278678, SETD9, POP7, LOC127814295, NUDT3, SNORD24,
RASAL2, SETD1A, FBXO33, AP001972.4, ENSG00000232445, ENSG00000263063, SHD, ADGRG3, SNHG8, ACTR8, NUBP2, SLC3A2, ENSG00000245322, RNVU1-2A, CTPS2, LOC124900217, TIMM50, SNAP25-AS1, EIF1AD, KLHL22, EFCAB12, IKZF4, ANXA7, FAM151B-DT, SEPTIN1,
LRAT, NEMP1, TOR1AIP1, ENSG00000272662, THOC6, ENSG00000255575, AGBL5-AS1, NRTN, CBARP, ABT1, DST, SURF6, ADNP-AS1, FAABTP, FAM111A, MIR1915, SH3BP1, AC008895.1, VAV3, PRADX, WDR33, ENSG00000283511, PLK2, AGPAT1, YAP1,
UPB1, HDAC9, RNA5-8SP2, TG, ERVMER34-1, RBM12B, LRRC74B, LITAFD, PRPF19, LTBP1, AC005486.1, CA9, TIGD7, SCML1, IGLJ7, CFAP61, MIR6853, ENSG00000256377, DPH7, AL161638.1, TRIM38, ODAD2, HGSNAT, ZFP36, NFIL3,
DDX39B-AS1, TTC39A, RNF145, BIRC2, NDUFV1, ZSWIM9, HIP1R, ZNF550, BACH2, IGLV3-32, MIB2, HIRA, GMPR2, RPLP2, GAB1, CHD9NB, MROH6, FAM131B-AS2, IL40, RHOV, CCAR1, C5orf63, ENSG00000279613, MAN1A2, TSC22D2,
AC104532.2, UBTD1, RPL29, ENSG00000215388, CHAF1A, DUX4L18, ENSG00000231793, ENSG00000272442, NIPBL, RWDD1, MICAL2, DHRS4, TAF4, FOXN2, LHB, HEXB, LAD1, DDX39B, POMP, ZNHIT6, FAM184A, ENSG00000258691, FITM1, PPM1M, RCAN2-DT,
AC020656.2, DLX6, DUSP3, C16orf95-DT, C17orf75, KATNB1, ZNF114, GINS2, HSPA5-DT, CDCA4, GUK1, ENSG00000272657, UNC13A, RBFA, AL137060.3, C1QTNF8, AL449266.1, AC079447.1, ATG14, DDX25, PDGFRB, SLC7A9, SERTAD3-AS1, SIX4, ST13,
DCP1A, HCG27, PPP6R1, ENSG00000227543, DPCD, HMGA1, KCTD6, ENSG00000237276, ENSG00000272916, LANCL2, RAPGEF6, C3, CT66, TRAF3, MTLN, SHMT2, LRIG3-DT, TOB2, PAFAH1B1, PALB2, WWP2, SEC22B, CIB2, ZMYM1, RNU4-39P,
UBN2, LOC124900530, SPRTN, DSG2, PRORSD1P, NCOA4, MIDN, GSPT1, S1PR4, CSF2, TDRD7, AL359878.1, PIAS1, ALKBH2, TMEM201, ENSG00000238132, ELFN1-AS1, KCNC1, ZDHHC12, ANAPC11, CORO1A, POLR1G, USP33, SESN1, HEBP2,
FAM110A, XRCC4, GNPAT, IFNAR1, TMEM243, AL139286.2, STT3A, MYRF, AK2, NUBPL, TAF13, LBHD2, GPATCH11, TRIM37, ZNF529, CENPS, ENSG00000228043, TSLIG2, CABP1, TPMT, MBLAC2, MRPL17, AL442128.2, SNORD15A, ENSG00000279901
